Bare Lymphocyte Syndrome
Homo sapiens, DisGeNET, curated associations

UMLS: C0242583
Class: Disease or Syndrome

Associated genes (6):
- AK2 (adenylate kinase 2): score 0.30; CTD; 2 papers
- CD3D (CD3 delta subunit of T-cell receptor complex): score 0.30; CTD; 1 papers
- CD3E (CD3 epsilon subunit of T-cell receptor complex): score 0.30; CTD; 1 papers
- JAK3 (Janus kinase 3): score 0.30; CTD; 2 papers
- TFRC (transferrin receptor): score 0.30; CTD; 1 papers
- ZAP70 (zeta chain of T cell receptor associated protein kinase 70): score 0.30; CTD; 1 papers
